Set: PMC6978517 F7
Species: Homo sapiens
Database: Enrichr library PFOCR Pathways 2023
Study: PMC6978517
Set type: genes read from a pathway figure of a published paper
Resource: https://pfocr.wikipathways.org/

Genes (11):
- ACSL1 (acyl-CoA synthetase long chain family member 1)
- CD36 (CD36 molecule (CD36 blood group))
- CDH2 (cadherin 2)
- DGAT1 (diacylglycerol O-acyltransferase 1)
- PLIN2 (perilipin 2)
- SMAD2 (SMAD family member 2)
- SMAD3 (SMAD family member 3)
- TGFB2 (transforming growth factor beta 2)
- TGFBR2 (transforming growth factor beta receptor 2)
- VIM (vimentin)
- ZEB1 (zinc finger E-box binding homeobox 1)
